Organism: Drosophila melanogaster
Source: FlyBase phenotype annotations (phenotypic class, or the anatomical structure affected)

Genes whose perturbation gives this phenotype (2):
- esg (escargot): esg<35Ce-3> PMID:8951068; esg<35Ce-1> PMID:8951068; esg<G66> PMID:8951068
- tkv (thickveins): tkv<8> (embryonic stage) PMID:7720555

Phenotype: embryonic/larval dorsal tracheal branch 8
Any embryonic/larval dorsal tracheal branch (FBbt:00000265) that is part of some tracheal metamere 8 (FBbt:00005033).
Identifier: FBbt:00000273
Synonyms: DB8
Parent terms: is a embryonic/larval dorsal tracheal branch; part of tracheal metamere 8
